pityriasis rubra pilaris
Rattus norvegicus, Rat Genome Database disease ontology annotations

A skin disease that is characterized by hyperkeratotic follicular papules coalescing into orange-red scaly plaques, islands of sparing, and palmoplantar keratoderma.

Identifier: DOID:9212
Synonyms: Devergie's disease; PRP
Parent terms: is a Pityriasis
Child terms with annotated genes: Familial Pityriasis Rubra Pilaris (1)
Evidence codes: ISO sequence orthology; ISS sequence or structural similarity

Genes annotated directly (1):
- Card14 (caspase recruitment domain family, member 14): ISO from CTD; ISO from OMIM; ISO from ClinVar PMID:16199547; 1 more
